postsynaptic actin cytoskeleton
Rattus norvegicus, Gene Ontology annotations

The actin cytoskeleton that is part of a postsynapse.

Identifier: GO:0098871
Parent terms: is a actin cytoskeleton; is a postsynaptic cytoskeleton
Aspect: cellular component
Evidence codes: IDA direct assay; IEA electronic annotation; IEP expression pattern; IMP mutant phenotype; ISO sequence orthology

Genes annotated directly (18):
- Actg1 (actin, gamma 1): is active in, IDA (part of cerebellum) PMID:9875357
- Actg1l1 (actin, gamma 1 like 1): is active in, IDA (part of cerebellum) PMID:9875357
- Actn1 (actinin, alpha 1): is active in, IDA (part of hippocampal formation) PMID:16190873; IMP (part of hippocampal formation) PMID:16190873
- Actn2 (actinin alpha 2): is active in, IDA (part of glutamatergic synapse; part of hippocampal formation) PMID:9454847
- Actn4 (actinin alpha 4): is active in, IDA (part of glutamatergic synapse; part of hippocampal formation) PMID:25944910; ISO
- Cttn (cortactin): is active in, IDA (part of glutamatergic synapse; part of hippocampal formation) PMID:15548644
- Cttnbp2 (cortactin binding protein 2): is active in, IEA; ISO
- Dbn1 (drebrin 1): is active in, IDA (part of glutamatergic synapse; part of neocortex) PMID:8929425; IEP (part of glutamatergic synapse; part of neocortex) PMID:8929425
- Filip1 (filamin A interacting protein 1): is active in, IDA (part of glutamatergic synapse; part of hippocampal formation) PMID:25220605; IMP (part of glutamatergic synapse; part of hippocampal formation) PMID:25220605
- Itpka (inositol-trisphosphate 3-kinase A): is active in, IDA (part of glutamatergic synapse; part of hippocampal formation) PMID:19890013; IMP (part of glutamatergic synapse; part of hippocampal formation) PMID:19890013
- Itsn1 (intersectin 1): is active in, IDA (part of glutamatergic synapse; part of hippocampal formation) PMID:19258322
- Kptn (kaptin (actin binding protein)): is active in, IDA (part of glutamatergic synapse; part of hippocampal formation) PMID:24239382; IMP (part of glutamatergic synapse; part of hippocampal formation) PMID:24239382 | located in, ISO
- Myh10 (myosin heavy chain 10): is active in, IDA (part of glutamatergic synapse; part of hippocampal formation) PMID:19889835; ISO
- Myo5a (myosin VA): is active in, IDA (part of Schaffer collateral - CA1 synapse) PMID:18311135; IDA (part of glutamatergic synapse; part of hippocampal formation) PMID:18311135; IMP (part of Schaffer collateral - CA1 synapse) PMID:18311135; IMP (part of glutamatergic synapse; part of hippocampal formation) PMID:18311135 | located in, IEA
- Myo5b (myosin Vb): is active in, IDA (part of Schaffer collateral - CA1 synapse) PMID:18984164; IDA (part of glutamatergic synapse; part of hippocampal formation) PMID:18984164 | located in, IEA
- Myo5c (myosin VC): located in, IEA
- Ppp1r9a (protein phosphatase 1, regulatory subunit 9A): is active in, IDA (part of glutamatergic synapse; part of hippocampal formation) PMID:15473970; IMP (part of glutamatergic synapse; part of hippocampal formation) PMID:15473970
- Syne1 (spectrin repeat containing nuclear envelope protein 1): is active in, IDA (part of glutamatergic synapse; part of hippocampal formation) PMID:24191017; IEP (part of glutamatergic synapse; part of hippocampal formation) PMID:24191017; IMP (part of glutamatergic synapse; part of hippocampal formation) PMID:24191017

Genes annotated directly: is active in, ISO (5):
Abi2, Actb, Fam107a, Myo6, Myo9b
